# COMMD4

Organism: Homo sapiens
Source: Harmonizome dataset Pathway Commons Protein-Protein Interactions
Set type: interacting protein
Association: protein-protein associations from low-throughput or high-throughput protein-protein interaction data
Measurement: association by data aggregation

COMM domain containing 4.  (NCBI Entrez Gene Database, 54939)

Genes (10):
BUB1B, CDK19, COMMD1, COMMD3, COMMD6, HNF4A, NFKB1, RELA, RELB, UBC

Link: http://www.ncbi.nlm.nih.gov/gene/54939
